Organism: Homo sapiens
Source: miEAA, GO Annotations indirect mature

microRNAs (15):
- hsa-miR-6817-3p
- hsa-miR-514b-5p
- hsa-miR-130b-5p
- hsa-miR-7110-3p
- hsa-miR-513c-5p
- hsa-miR-4452
- hsa-miR-34a-5p
- hsa-miR-6873-3p
- hsa-miR-142-3p
- hsa-miR-200b-5p
- hsa-miR-3156-5p
- hsa-miR-4753-3p
- hsa-miR-183-3p
- hsa-miR-487b-5p
- hsa-miR-373-3p

microRNA set: glomerular parietal epithelial cell differentiation (GO:0072139)
